# regulation of vasculogenesis

Organism: Danio rerio
Source: Gene Ontology annotations
Aspect: biological process
Evidence codes: IMP mutant phenotype

Any process that modulates the frequency, rate or extent of vasculogenesis.

Genes annotated directly (5):
- elmo1 (engulfment and cell motility 1 (ced-12 homolog, C. elegans)): acts upstream of or within, IMP PMID:35874819
- elmo2 (engulfment and cell motility 2): acts upstream of or within, IMP PMID:35874819
- elmo3 (engulfment and cell motility 3): acts upstream of or within, IMP PMID:35874819
- stag1a (STAG1 cohesin complex component a): acts upstream of or within, IMP PMID:33365313
- stag2b (STAG2 cohesin complex component b): acts upstream of or within, IMP PMID:33365313

Further genes annotated to more specific terms (1):
- hoxc9a (homeobox C9a)

Identifier: GO:2001212
Synonyms: regulation of vascular morphogenesis
Parent terms: is a regulation of cell differentiation
Regulates: regulates vasculogenesis
Child terms with annotated genes: negative regulation of vasculogenesis (1)
